regulation of cholesterol metabolic process
Rattus norvegicus, Gene Ontology annotations

Any process that modulates the rate, frequency, or extent of cholesterol metabolism, the chemical reactions and pathways involving cholesterol, cholest-5-en-3 beta-ol, the principal sterol of vertebrates and the precursor of many steroids, including bile acids and steroid hormones.

Identifier: GO:0090181
Parent terms: is a regulation of steroid metabolic process; is a regulation of small molecule metabolic process
Regulates: regulates cholesterol metabolic process
Child terms with annotated genes: regulation of cholesterol biosynthetic process (42); positive regulation of cholesterol metabolic process (25); negative regulation of cholesterol metabolic process (18)
Aspect: biological process
Evidence codes: IBA biological aspect of ancestor; IEA electronic annotation; IMP mutant phenotype; ISO sequence orthology; ISS sequence or structural similarity

Genes annotated directly (11):
- Serpina12 (serpin family A member 12): acts upstream of or within, ISO
- Thrb (thyroid hormone receptor beta): involved in, IMP PMID:17878314
- Dgat2 (diacylglycerol O-acyltransferase 2): involved in, IMP PMID:17526931
- Gnb3 (G protein subunit beta 3): involved in, IEA; ISO
- Abcg1 (ATP binding cassette subfamily G member 1): involved in, IEA; ISO
- Apoe (apolipoprotein E): involved in, IEA; ISO
- Lmf1 (lipase maturation factor 1): acts upstream of or within, ISO
- Fmo5 (flavin containing dimethylaniline monoxygenase 5): involved in, ISS; ISO
- Ttc39d (tetratricopeptide repeat domain 39D): involved in, IBA
- Ttc39b (tetratricopeptide repeat domain 39B): involved in, ISS; IBA; ISO
- Arv1 (ARV1 fatty acid homeostasis modulator): acts upstream of or within, ISO | involved in, IEA; ISO

Genes annotated directly: involved in, ISO (5):
Ldlr, Ephx2, Acadvl, Acadl, Dgkq

Further genes annotated to more specific terms (48):
- Erlin1 (ER lipid raft associated 1)
- Scp2 (sterol carrier protein 2)
- Fgf1 (fibroblast growth factor 1)
- Agtr1a (angiotensin II receptor, type 1a)
- Mir342 (microRNA 342)
- Erlin2 (ER lipid raft associated 2)
- Mir96 (microRNA 96)
- Mapk1 (mitogen activated protein kinase 1)
- Idi2-ps1 (isopentenyl-diphosphate delta isomerase 2, pseudogene 1)
- Agt (angiotensinogen)
- Marchf6 (membrane associated ring-CH-type finger 6)
- Ces1d (carboxylesterase 1D)
- Apoa1 (apolipoprotein A1)
- LOC134482631 (isopentenyl-diphosphate delta-isomerase 2-like)
- Srebf1 (sterol regulatory element binding transcription factor 1)
- LOC134482635 (isopentenyl-diphosphate delta-isomerase 2-like)
- Fdps (farnesyl diphosphate synthase)
- Lpcat3 (lysophosphatidylcholine acyltransferase 3)
- Chlsn (cholesin)
- Mvk (mevalonate kinase)
- Mir98 (microRNA 98)
- LOC134482634 (isopentenyl-diphosphate delta-isomerase 2-like)
- LOC134484812 (isopentenyl-diphosphate delta-isomerase 2-like)
- Mir182 (microRNA 182)
- Cyp51 (cytochrome P450, family 51)
- Mir185 (microRNA 185)
- Npy1r (neuropeptide Y receptor Y1)
- Aqp8 (aquaporin 8)
- Pex2 (peroxisomal biogenesis factor 2)
- Abcg4 (ATP binding cassette subfamily G member 4)
- Gpr146 (G protein-coupled receptor 146)
- Ch25h (cholesterol 25-hydroxylase)
- Qki (QKI, KH domain containing RNA binding)
- Mir27a (microRNA 27a)
- Mbtps2 (membrane-bound transcription factor peptidase, site 2)
- Prkaca (protein kinase cAMP-activated catalytic subunit alpha)
- Dhcr7 (7-dehydrocholesterol reductase)
- Cyp7a1 (cytochrome P450 family 7 subfamily A member 1)
- Stard4 (StAR-related lipid transfer domain containing 4)
- Gnai1 (G protein subunit alpha i1)
- Srebf2 (sterol regulatory element binding transcription factor 2)
- Scap (SREBF chaperone)
- Insig1 (insulin induced gene 1)
- Apob (apolipoprotein B)
- Idi2 (isopentenyl-diphosphate delta isomerase 2)
- Sec14l2 (SEC14-like lipid binding 2)
- Paqr3 (progestin and adipoQ receptor family member 3)
- Mir27b (microRNA 27b)
